positive regulation of filopodium assembly (GO:0051491)
Rattus norvegicus, miEAA, GO Annotations indirect mature

microRNAs (2):
rno-miR-133a-5p, rno-miR-124-3p
